Organism: Homo sapiens
Source: Harmonizome dataset HMDB Metabolites of Enzymes
Set type: metabolite
Association: protein-metabolite associations by manual literature curation
Measurement: association by literature curation

Genes (34):
APOA1, APOA4, APOA5, APOB, APOC3, APOE, CD36, CEL, CES1, CETP, CPT1A, CPT1B, CPT2, DGAT1, DGAT2, LIPA, LIPC, LIPE, LIPF, LIPG, LPL, MGLL, MOGAT1, MOGAT2, MOGAT3,
MTTP, P4HB, PLB1, PNLIP, PNLIPRP1, PNLIPRP2, PNPLA3, PNPLA4, SLC27A1

Gene set: TG(20:3(5Z,8Z,11Z)/15:0/20:5(5Z,8Z,11Z,14Z,17Z))
Link: http://www.hmdb.ca/metabolites/HMDB50901
